DDX39B (Homo sapiens): relations recorded in curated interaction databases

DDX39B interacts with A2ML1 (BioGRID) [PMID 32989256]; AATF (BioGRID) [PMID 31363146]; ABLIM1 (BioGRID) [PMID 27684187]; ACADM (BioGRID) [PMID 26344197]; ACE2 (BioGRID) [PMID 34709727]; ACIN1 (BioGRID) [PMID 27684187, 35271311]; ACO2 (BioGRID) [PMID 27684187]; ACTC1 (BioGRID) [PMID 30890647]; ACTG1 (BioGRID) [PMID 35973989]; ACTN1 (BioGRID) [PMID 32989256]; AHSA1 (BioGRID) [PMID 26344197]; ALB (BioGRID) [PMID 32989256]; ALDOA (BioGRID) [PMID 24981860, 32989256]; ALKBH5 (BioGRID) [PMID 35271311]; ALYREF (BIND/IntAct/BioGRID/HPRD) [PMID 11675789, 11979277, 14667819, 15047853, 15998806, 17190602 and 8 more]; ANG (IntAct) [PMID 28777577]; ANLN (BioGRID) [PMID 31586073]; ANP32B (BioGRID) [PMID 24981860]; ANXA2 (BioGRID) [PMID 32989256, 35973989]; ANXA4 (BioGRID) [PMID 32989256]; ANXA5 (BioGRID) [PMID 24981860]; AP2A1 (BioGRID) [PMID 27684187]; AP2M1 (BioGRID) [PMID 27684187]; API5 (IntAct/BioGRID) [PMID 30021884, 35271311]; APOA1 (BioGRID) [PMID 32989256].
DDX39B interacts with AQR (BioGRID) [PMID 35271311]; ARCN1 (BioGRID) [PMID 35973989]; ARG1 (BioGRID) [PMID 32989256]; ARMC5 (BioGRID) [PMID 35687106]; ASPRV1 (BioGRID) [PMID 32989256]; ATAD3A (BioGRID) [PMID 27684187]; ATF1 (BioGRID) [PMID 32989256, 35271311, 35973989]; ATF2 (IntAct/BioGRID) [PMID 22304920]; ATG13 (BioGRID) [PMID 35271311]; ATG16L1 (BioGRID) [PMID 30196744]; ATP5F1A (BioGRID) [PMID 27684187]; AZGP1 (BioGRID) [PMID 32989256]; BACH1 (IntAct/BioGRID) [PMID 26496610]; BAG1 (BioGRID) [PMID 34428256]; BAG2 (BioGRID) [PMID 27684187]; BAIAP2 (BioGRID) [PMID 35973989]; BAP1 (BioGRID) [PMID 35446349]; BARD1 (BioGRID) [PMID 22990118]; BASP1 (BioGRID) [PMID 24981860]; BCLAF1 (IntAct/BioGRID) [PMID 26496610, 27684187]; BIRC3 (BioGRID) [PMID 30948266]; BLMH (BioGRID) [PMID 32989256]; BMI1 (BioGRID) [PMID 24457600]; BRCA1 (BioGRID) [PMID 32989256]; BRD4 (BioGRID) [PMID 31239290, 35987950].
DDX39B interacts with C19orf47 (BioGRID) [PMID 35271311]; C2orf49 (BioGRID) [PMID 35271311]; CAAP1 (BioGRID) [PMID 35271311]; CAD (BioGRID) [PMID 27684187]; CALM1 (BioGRID) [PMID 24981860, 27684187]; CALM2 (BioGRID) [PMID 24981860, 27684187]; CALM3 (BioGRID) [PMID 24981860, 27684187]; CALML5 (BioGRID) [PMID 32989256]; CALR (BioGRID) [PMID 24981860]; CAPZA1 (BioGRID) [PMID 35973989]; CAPZA2 (BioGRID) [PMID 35973989]; CAPZB (BioGRID) [PMID 27684187, 35271311]; CASP14 (BioGRID) [PMID 32989256]; CAT (BioGRID) [PMID 32989256]; CCDC9 (BioGRID) [PMID 27684187]; CCDC9B (BioGRID) [PMID 27684187]; CCNF (BioGRID) [PMID 33729478]; CCT3 (BioGRID) [PMID 35973989]; CCT5 (BioGRID) [PMID 35973989]; CCT6A (BioGRID) [PMID 35973989]; CCT7 (BioGRID) [PMID 35973989]; CCT8 (BioGRID) [PMID 35973989]; CD59 (BioGRID) [PMID 27684187]; CDC37 (BioGRID) [PMID 35831314]; CDC40 (BioGRID) [PMID 35271311].
DDX39B interacts with CDC5L (IntAct/BioGRID) [PMID 20467437, 27684187]; CDC6 (BioGRID) [PMID 31160578]; CDH1 (BioGRID) [PMID 25468996, 27684187]; CDK1 (BioGRID) [PMID 35973989]; CDK2 (BioGRID) [PMID 21319273]; CFL1 (BioGRID) [PMID 27684187]; CFTR (IntAct) [PMID 31324722, 36012204]; CHCHD1 (BioGRID) [PMID 32877691]; CHD3 (BioGRID) [PMID 28977666]; CHD4 (BioGRID) [PMID 28977666]; CHTOP (BIND/IntAct/BioGRID) [PMID 14667819, 23299939, 27684187, 30021884, 32296183, 32989256 and 1 more]; CIT (BioGRID) [PMID 31586073]; CLEC4D (BioGRID) [PMID 34709727]; CLTC (BioGRID) [PMID 35973989]; COPE (BioGRID) [PMID 27684187]; CORO1C (BioGRID) [PMID 27684187, 35973989]; CORO2A (BioGRID) [PMID 35973989]; CPSF6 (BioGRID) [PMID 35271311]; CRNKL1 (BioGRID) [PMID 35831314]; CRYL1 (BioGRID) [PMID 27684187]; CSTA (BioGRID) [PMID 32989256]; CTNNB1 (BioGRID) [PMID 27684187]; CTSD (BioGRID) [PMID 32989256]; CTSL (BioGRID) [PMID 34709727]; CUL1 (IntAct) [PMID 21145461].
DDX39B interacts with CUL3 (BioGRID) [PMID 35563538]; CUL4A (BioGRID) [PMID 32235678]; CUL7 (BioGRID) [PMID 24711643]; CWC15 (BioGRID) [PMID 35831314]; CYLD (BioGRID) [PMID 27591049]; DBF4B (BioGRID) [PMID 32989256]; DBN1 (BioGRID) [PMID 35973989]; DCD (BioGRID) [PMID 32989256]; DDOST (BioGRID) [PMID 26344197]; DDX17 (BioGRID) [PMID 35973989]; DDX21 (BioGRID) [PMID 35271311]; DDX39A (BIND/IntAct/BioGRID) [PMID 14667819, 26344197, 32296183, 33961781]; DDX41 (IntAct) [PMID 25920683]; DHX15 (BioGRID) [PMID 27684187]; DHX38 (BioGRID) [PMID 22939629]; DHX9 (BioGRID) [PMID 32989256]; DIMT1 (BioGRID) [PMID 27684187]; DLD (IntAct/BioGRID) [PMID 27684187, 29128334]; DNAJA2 (BioGRID) [PMID 27684187]; DNAJC14 (BIND) [PMID 14667819]; DNM1L (IntAct/BioGRID) [PMID 29128334]; DNM2 (IntAct/BioGRID/HPRD) [PMID 16169070]; DSC1 (BioGRID) [PMID 32989256]; DSC3 (BioGRID) [PMID 32989256]; DSG1 (BioGRID) [PMID 32989256].
DDX39B interacts with DSP (BioGRID) [PMID 32989256]; DUSP4 (IntAct/BioGRID) [PMID 31980649]; DYNC1LI2 (BioGRID) [PMID 27684187]; E2F4 (BioGRID) [PMID 35253629]; ECM1 (BioGRID) [PMID 32989256]; EED (BioGRID) [PMID 24457600]; EEF1B2 (BioGRID) [PMID 35973989]; EFTUD2 (BioGRID) [PMID 28515276]; EIF4A2 (BioGRID) [PMID 22939629]; EIF4A3 (IntAct/BioGRID) [PMID 23084401, 27684187, 35831314]; EIF4E (IntAct) [PMID 19262567]; EIF5A (BioGRID) [PMID 35831314]; ELAVL1 (BioGRID) [PMID 19322201]; EMC9 (BioGRID) [PMID 35271311]; EMD (BioGRID) [PMID 17620012]; ENO1 (BioGRID) [PMID 32989256]; ERBIN (BioGRID) [PMID 27684187]; ERH (IntAct/BioGRID) [PMID 20360068, 35271311]; ESR2 (BioGRID) [PMID 29509190]; ETFA (BioGRID) [PMID 26344197]; EXOSC9 (BIND/IntAct/HPRD) [PMID 14667819]; EZR (BioGRID) [PMID 35973989]; FABP5 (BioGRID) [PMID 32989256]; FANCA (BioGRID) [PMID 14499622]; FANCD2 (BioGRID) [PMID 31180492].
DDX39B interacts with FASN (BioGRID) [PMID 27684187]; FGFR2 (IntAct/BioGRID) [PMID 35384245]; FHIP1B (IntAct) [PMID 34882091]; FLG2 (BioGRID) [PMID 32989256]; FLII (BioGRID) [PMID 27684187]; FN1 (BioGRID) [PMID 19738201]; FUS (BioGRID) [PMID 32989256, 35271311, 35973989]; FXR1 (BioGRID) [PMID 35973989]; FYN (IntAct/BioGRID) [PMID 31980649]; FYTTD1 (IntAct/BioGRID) [PMID 19836239, 21814512, 32989256, 33961781, 35271311]; FZR1 (BioGRID) [PMID 33306668]; GAPDH (BioGRID) [PMID 32989256, 35973989]; GARS1 (BioGRID) [PMID 35973989]; GFPT1 (BioGRID) [PMID 35973989]; GLDC (BioGRID) [PMID 34244482]; GNAI2 (BioGRID) [PMID 27684187]; GNAI3 (BioGRID) [PMID 27684187]; GNB1 (BioGRID) [PMID 35973989]; GNG12 (BioGRID) [PMID 27684187]; GPT2 (BioGRID) [PMID 27684187]; GRB2 (IntAct) [PMID 12577067]; GSDMA (BioGRID) [PMID 32989256]; GSR (BioGRID) [PMID 22863883]; GSTP1 (BioGRID) [PMID 32989256]; GTPBP4 (BioGRID) [PMID 35973989].
DDX39B interacts with H1-0 (BioGRID) [PMID 27684187]; H4C1 (BioGRID) [PMID 30804502]; H4C11 (BioGRID) [PMID 30804502]; H4C12 (BioGRID) [PMID 30804502]; H4C13 (BioGRID) [PMID 30804502]; H4C14 (BioGRID) [PMID 30804502]; H4C15 (BioGRID) [PMID 30804502]; H4C16 (BioGRID) [PMID 30804502]; H4C2 (BioGRID) [PMID 30804502]; H4C3 (BioGRID) [PMID 30804502]; H4C4 (BioGRID) [PMID 30804502]; H4C5 (BioGRID) [PMID 30804502]; H4C6 (BioGRID) [PMID 30804502]; H4C8 (BioGRID) [PMID 30804502]; H4C9 (BioGRID) [PMID 30804502]; HDAC4 (BioGRID) [PMID 27684187]; HDAC5 (BioGRID) [PMID 21081666]; HDAC6 (BioGRID) [PMID 35676659]; HDLBP (BioGRID) [PMID 36244648]; HERC2 (BioGRID) [PMID 29511261]; HIF1AN (IntAct) [PMID 29426014]; HIPK2 (BIND/IntAct/HPRD) [PMID 14667819]; HM13 (BioGRID) [PMID 32989256]; HMGB2 (BioGRID) [PMID 24981860]; HMGN1 (BioGRID) [PMID 24981860].
DDX39B interacts with HNF4A (BIND) [PMID 14988562]; HNRNPA1 (BioGRID) [PMID 35831314, 35973989]; HNRNPA2B1 (BioGRID) [PMID 35831314]; HNRNPC (BioGRID) [PMID 27684187, 35831314]; HNRNPK (BioGRID) [PMID 32989256, 35973989]; HNRNPL (BioGRID) [PMID 32989256]; HNRNPLL (BIND/IntAct/BioGRID/HPRD) [PMID 14667819, 26871637]; HNRNPM (BioGRID) [PMID 32989256, 35831314, 35973989]; HNRNPR (BioGRID) [PMID 32989256]; HNRNPU (BioGRID) [PMID 32989256]; HNRNPUL2 (BioGRID) [PMID 32989256]; HRNR (BioGRID) [PMID 32989256]; HSCB (IntAct/BioGRID) [PMID 28380382]; HSP90AB1 (BioGRID) [PMID 35973989]; HSP90B1 (BioGRID) [PMID 24981860]; HSPA5 (BioGRID) [PMID 32989256, 35973989]; HSPA8 (BioGRID) [PMID 27684187, 32989256, 35973989]; HSPB1 (BioGRID) [PMID 32989256]; HSPD1 (BioGRID) [PMID 22863883, 35973989]; HSPE1 (BioGRID) [PMID 24981860]; HTRA4 (IntAct/BioGRID) [PMID 31470122]; IFITM1 (BioGRID) [PMID 34709727]; IFITM3 (BioGRID) [PMID 34709727]; IL7R (BioGRID) [PMID 23151878]; IMMT (BioGRID) [PMID 35973989].
DDX39B interacts with IMPDH2 (BioGRID) [PMID 27684187]; IQGAP1 (BioGRID) [PMID 32989256]; IQSEC1 (BioGRID) [PMID 32989256]; IRF9 (HPRD) [PMID 14667819]; ISG15 (BioGRID) [PMID 33024031]; ITGA4 (BioGRID) [PMID 22623428]; JUP (BioGRID) [PMID 32989256, 35973989]; KCNAB1 (BioGRID) [PMID 32989256]; KCTD18 (BioGRID) [PMID 35271311]; KIF20A (BioGRID) [PMID 31586073]; KPLCE (BioGRID) [PMID 32989256]; KPRP (BioGRID) [PMID 32989256]; KRT1 (BioGRID) [PMID 35973989]; KRT10 (BioGRID) [PMID 35973989]; KRT14 (BioGRID) [PMID 32989256]; KRT16 (BioGRID) [PMID 32989256]; KRT17 (BioGRID) [PMID 32989256]; KRT2 (BioGRID) [PMID 35973989]; KRT31 (BioGRID) [PMID 32989256]; KRT4 (BioGRID) [PMID 32989256]; KRT5 (BioGRID) [PMID 32989256]; KRT6A (BioGRID) [PMID 32989256]; KRT6B (BioGRID) [PMID 32989256]; KRT6C (BioGRID) [PMID 32989256]; KRT7 (BioGRID) [PMID 32989256].
DDX39B interacts with KRT77 (BioGRID) [PMID 32989256]; KRT78 (BioGRID) [PMID 32989256]; KRT80 (BioGRID) [PMID 32989256]; KRT84 (BioGRID) [PMID 32989256]; KRT86 (BioGRID) [PMID 32989256]; KRT9 (BioGRID) [PMID 35973989]; LCT (BioGRID) [PMID 32989256]; LENG8 (BioGRID) [PMID 35271311]; LGALS7 (BioGRID) [PMID 32989256]; LGALS7B (BioGRID) [PMID 32989256]; LIMA1 (BioGRID) [PMID 27684187, 35973989]; LMNA (BioGRID) [PMID 27684187, 32989256, 35973989]; LMNB1 (BioGRID) [PMID 35271311]; LMO7 (BioGRID) [PMID 27684187]; LRCH3 (BioGRID) [PMID 35973989]; LRRFIP2 (BioGRID) [PMID 27684187]; LRRK2 (IntAct) [PMID 31046837]; LSM4 (BioGRID) [PMID 22939629]; LTF (BioGRID) [PMID 32989256]; LTK (IntAct/BioGRID) [PMID 35384245]; LUZP1 (BioGRID) [PMID 27684187]; LUZP4 (IntAct/BioGRID) [PMID 25662211, 32296183]; LYN (BioGRID) [PMID 27684187]; LYZ (BioGRID) [PMID 32989256]; MAGOH (IntAct/BioGRID) [PMID 23084401, 35271311].
DDX39B interacts with MAGOHB (BioGRID) [PMID 22939629]; MAPT (IntAct) [PMID 35063084]; MARCKS (BioGRID) [PMID 24981860]; MATR3 (BioGRID) [PMID 32989256]; MCM7 (BioGRID) [PMID 35973989]; MDC1 (IntAct/BioGRID) [PMID 29656893]; ME1 (BioGRID) [PMID 35973989]; MED19 (IntAct) [PMID 15175163]; METTL14 (IntAct/BioGRID) [PMID 29507755]; MISP (BioGRID) [PMID 35973989]; MOB4 (BioGRID) [PMID 26344197]; MPRIP (BioGRID) [PMID 27684187]; MRPL58 (BioGRID) [PMID 32877691]; MRPS7 (BioGRID) [PMID 35271311]; MTCH2 (BioGRID) [PMID 27684187]; MTX2 (BioGRID) [PMID 35271311]; MYC (BioGRID) [PMID 29467282, 35013218, 36424410]; MYCN (BioGRID) [PMID 35013218]; MYG1 (BioGRID) [PMID 22863883]; MYH10 (BioGRID) [PMID 27684187]; MYH14 (BioGRID) [PMID 27684187]; MYH9 (BioGRID) [PMID 27684187, 35973989]; MYL12B (BioGRID) [PMID 27684187]; MYL6 (BioGRID) [PMID 27684187]; MYO1B (BioGRID) [PMID 27684187].
DDX39B interacts with MYO1C (IntAct/BioGRID) [PMID 26496610, 27684187, 35973989]; MYO6 (BioGRID) [PMID 27684187]; NCBP1 (IntAct/BioGRID) [PMID 17190602, 23222130, 32960270, 32989256, 35271311, 35973989]; NCBP2 (IntAct/BioGRID) [PMID 17190602, 32960270]; NCBP3 (IntAct/BioGRID) [PMID 26382858, 26496610, 32960270, 34079125, 35271311]; NCCRP1 (BioGRID) [PMID 32989256]; NDRG1 (BioGRID) [PMID 22863883]; NDUFS1 (BioGRID) [PMID 35973989]; NEDD4 (IntAct/BioGRID) [PMID 24981860]; NONO (BioGRID) [PMID 35973989]; NR2C2 (BioGRID) [PMID 30463901]; NR5A1 (BioGRID) [PMID 17190602]; NSUN2 (BioGRID) [PMID 35831314]; NTRK1 (BioGRID) [PMID 25921289]; NUPR1 (BioGRID) [PMID 32780723]; NXF1 (BioGRID) [PMID 35831314]; OBSL1 (BioGRID) [PMID 24711643]; OGT (BioGRID) [PMID 32994395]; P4HB (BioGRID) [PMID 32989256]; PABPC1 (BioGRID) [PMID 26344197, 35973989]; PABPC4 (BioGRID) [PMID 26344197, 35973989]; PARK7 (BioGRID) [PMID 24981860]; PAWR (BioGRID) [PMID 27684187]; PCBP1 (BioGRID) [PMID 27684187]; PCDH7 (BioGRID) [PMID 36762613].
DDX39B interacts with PCID2 (BioGRID) [PMID 32989256, 35271311]; PDIA3 (BioGRID) [PMID 24981860]; PDIA4 (BioGRID) [PMID 24981860]; PDZD8 (BioGRID) [PMID 35271311]; PEBP1 (BioGRID) [PMID 24981860]; PFKP (BioGRID) [PMID 35973989]; PFN1 (BioGRID) [PMID 24981860]; PGAM1 (BioGRID) [PMID 24981860]; PGK1 (BioGRID) [PMID 24981860]; PHAX (BioGRID) [PMID 35271311]; PHB1 (BioGRID) [PMID 27025967]; PHGDH (BioGRID) [PMID 27684187]; PIAS2 (BIND/IntAct/HPRD) [PMID 14667819]; PIGR (BioGRID) [PMID 32989256]; PINK1 (BioGRID) [PMID 31300519]; PIP (BioGRID) [PMID 32989256]; PKM (BioGRID) [PMID 35973989]; PKP1 (BioGRID) [PMID 32989256]; PLCXD2 (BioGRID) [PMID 32989256]; PLEC (BioGRID) [PMID 35973989]; PNN (BioGRID) [PMID 27684187]; POF1B (BioGRID) [PMID 32989256]; POLDIP3 (BioGRID) [PMID 35271311]; PPIA (BioGRID) [PMID 32989256]; PPIB (BioGRID) [PMID 24981860].
DDX39B interacts with PPP1CA (BioGRID) [PMID 35973989]; PPP1R12A (BioGRID) [PMID 27684187]; PPP1R8 (BioGRID) [PMID 35271311]; PPP2R5A (BioGRID) [PMID 32989256]; PRDX1 (BioGRID) [PMID 27684187]; PRDX2 (BioGRID) [PMID 32989256]; PRKCSH (BioGRID) [PMID 35973989]; PRKN (BioGRID) [PMID 32929329, 35256949, 35509820]; PRMT1 (BioGRID) [PMID 34728620]; PRMT3 (BioGRID) [PMID 35831314]; PRP4K (BioGRID) [PMID 35271311]; PRPF3 (BioGRID) [PMID 35271311]; PRPF31 (BioGRID) [PMID 35831314]; PRPF4 (BioGRID) [PMID 35271311]; PRPF40A (BioGRID) [PMID 27684187]; PRPF6 (BioGRID) [PMID 35271311]; PRPF8 (BioGRID) [PMID 35271311]; PRR4 (BioGRID) [PMID 32989256]; PSMA5 (BioGRID) [PMID 34831298]; PSMB3 (BioGRID) [PMID 32989256]; PSMD10 (BioGRID) [PMID 32989256]; PSMD14 (BioGRID) [PMID 30745168]; PSMD6 (BioGRID) [PMID 35831314]; PTBP1 (BioGRID) [PMID 27684187]; PTMA (BioGRID) [PMID 24981860].
DDX39B interacts with PTMS (BioGRID) [PMID 24981860]; PTPN11 (IntAct) [PMID 35384245]; PTPN12 (IntAct/BioGRID) [PMID 31980649]; PYM1 (BioGRID) [PMID 22939629]; RAE1 (BioGRID) [PMID 21799930]; RAF1 (BioGRID) [PMID 36244648]; RAI14 (BioGRID) [PMID 27684187]; RALY (BioGRID) [PMID 27684187]; RBBP4 (BioGRID) [PMID 22863883]; RBM15 (BioGRID) [PMID 27684187, 35271311]; RBM17 (BioGRID) [PMID 27684187]; RBM22 (BioGRID) [PMID 35271311]; RBM25 (BioGRID) [PMID 27684187]; RBM33 (BioGRID) [PMID 35271311]; RBM39 (BioGRID/HPRD) [PMID 14667819, 28302793, 35271311]; RBM45 (IntAct/BioGRID) [PMID 26979993]; RBM8A (IntAct/BioGRID) [PMID 22939629, 23084401, 35271311, 35831314]; RECQL4 (BioGRID) [PMID 29229926]; RHOBTB2 (BioGRID) [PMID 31871319]; RMND5A (BioGRID) [PMID 29911972]; RNASEH2A (IntAct/BioGRID) [PMID 26496610]; RND2 (BioGRID) [PMID 31871319]; RNF2 (BioGRID) [PMID 24457600]; RNF4 (IntAct/BioGRID) [PMID 32296183]; RPL12 (BioGRID) [PMID 27684187].
DDX39B interacts with RPL18 (BioGRID) [PMID 27684187]; RPLP1 (BioGRID) [PMID 35271311]; RPN1 (BioGRID) [PMID 26344197]; RPN2 (BioGRID) [PMID 26344197, 35973989]; RPS15A (BIND/IntAct/HPRD) [PMID 14667819]; RPS2 (BioGRID) [PMID 27684187, 35271311]; RPS25 (BioGRID) [PMID 35271311]; RPS3 (BioGRID) [PMID 27684187]; RPS3A (BioGRID) [PMID 35973989]; RPS4X (BioGRID) [PMID 35271311]; RPS7 (BioGRID) [PMID 22939629]; RPTOR (BioGRID) [PMID 25940091]; RTCB (BioGRID) [PMID 35271311]; S100A14 (BioGRID) [PMID 32989256]; S100A7A (BioGRID) [PMID 32989256]; S100A8 (BioGRID) [PMID 32989256]; S100A9 (BioGRID) [PMID 32989256]; SAC3D1 (BioGRID) [PMID 32989256, 33961781]; SAP18 (BioGRID) [PMID 35271311]; SARNP (IntAct/BioGRID/HPRD) [PMID 14667819, 15338056, 32296183, 32989256, 33961781, 35271311 and 3 more]; SART1 (BioGRID) [PMID 35271311]; SDCBP (IntAct/BioGRID) [PMID 32296183]; SEC23B (BioGRID) [PMID 35973989]; SEM1 (IntAct/BioGRID) [PMID 24811749]; SERPINB12 (BioGRID) [PMID 32989256].
DDX39B interacts with SERPINB3 (BioGRID) [PMID 32989256]; SF1 (BioGRID) [PMID 35831314]; SF3A1 (BioGRID) [PMID 27684187, 35271311, 35831314]; SF3A2 (BioGRID) [PMID 27684187, 35831314]; SF3A3 (BioGRID) [PMID 35831314]; SF3B1 (BioGRID) [PMID 35271311]; SF3B2 (BioGRID) [PMID 35831314]; SF3B3 (BioGRID) [PMID 27684187]; SFN (BioGRID) [PMID 32989256]; SH3GL3 (IntAct/BioGRID) [PMID 31980649]; SHROOM3 (BioGRID) [PMID 32989256]; SIRT6 (BioGRID) [PMID 34244565]; SLC25A5 (BioGRID) [PMID 27684187]; SLC26A1 (HPRD) [PMID 14667819]; SLFN11 (BioGRID) [PMID 33536335, 33863777]; SLIRP (BioGRID) [PMID 32877691]; SLU7 (BioGRID) [PMID 35831314]; SMAD4 (BioGRID) [PMID 17190602]; SMARCC1 (BioGRID) [PMID 35831314]; SNRNP200 (BioGRID) [PMID 35831314]; SNRNP70 (BioGRID) [PMID 35831314]; SNRPA (IntAct/BioGRID) [PMID 32296183, 35271311, 35831314]; SNRPA1 (BioGRID) [PMID 35831314]; SNRPB (BioGRID) [PMID 35271311, 35831314]; SNRPB2 (BioGRID) [PMID 27684187, 35271311, 35831314].
DDX39B interacts with SNRPC (BioGRID) [PMID 35271311]; SNRPD1 (BioGRID) [PMID 35831314]; SNRPD2 (BioGRID) [PMID 35831314]; SNRPD3 (BioGRID) [PMID 35831314]; SNRPE (BioGRID) [PMID 35831314]; SNRPF (BioGRID) [PMID 35271311]; SNW1 (IntAct/BioGRID) [PMID 20467437, 35831314]; SOD1 (IntAct/BioGRID) [PMID 24981860, 29128334]; SPAG1 (BioGRID) [PMID 32989256]; SPECC1 (BioGRID) [PMID 27684187]; SPECC1L (BioGRID) [PMID 27684187, 35973989]; SPTAN1 (BioGRID) [PMID 27684187]; SPTBN1 (BioGRID) [PMID 27684187]; SREK1 (BioGRID/HPRD) [PMID 14559993]; SRPK2 (IntAct/BioGRID) [PMID 23602568, 26167880]; SRRM1 (BioGRID) [PMID 27684187, 35831314]; SRRM2 (BioGRID) [PMID 27684187]; SRRT (BioGRID) [PMID 27684187, 35271311]; SRSF7 (BioGRID) [PMID 27684187]; SSR3 (BioGRID) [PMID 26344197]; SSRP1 (BioGRID) [PMID 35271311]; STAU1 (BioGRID) [PMID 23125841, 36232890]; STIP1 (BioGRID) [PMID 33239621]; STMN1 (BioGRID) [PMID 24981860]; STRN4 (IntAct/BioGRID/HPRD) [PMID 16169070].
DDX39B interacts with STUB1 (BioGRID) [PMID 29511337]; SUMO2 (BioGRID) [PMID 24981860, 32786267]; SUPT5H (BioGRID) [PMID 35271311]; SUZ12 (BioGRID) [PMID 24457600]; SVIL (BioGRID) [PMID 27684187]; TAB1 (BioGRID) [PMID 35973989]; TARDBP (BioGRID) [PMID 29715546]; TCP1 (BioGRID) [PMID 35973989]; TDG (BIND/IntAct/HPRD) [PMID 14667819]; TECR (BioGRID) [PMID 26344197]; TFAP4 (BioGRID) [PMID 19505873]; TGFB1 (BioGRID) [PMID 27684187]; TGM1 (BioGRID) [PMID 32989256]; TGM3 (BioGRID) [PMID 32989256]; THOC1 (IntAct/BioGRID/HPRD) [PMID 11979277, 15998806, 17190602, 22939629, 23299939, 26496610 and 5 more]; THOC2 (IntAct/BioGRID/HPRD) [PMID 11979277, 15998806, 17190602, 22939629, 23222130, 26496610 and 3 more]; THOC3 (BioGRID/HPRD) [PMID 11979277, 15998806, 17190602, 23222130, 27684187, 35831314]; THOC5 (IntAct/BioGRID) [PMID 15998806, 17190602, 26496610, 27684187, 32989256, 33961781 and 2 more]; THOC6 (BioGRID) [PMID 15998806, 17190602, 27684187, 35271311]; THOC7 (IntAct/BioGRID) [PMID 15998806, 17190602, 26496610, 27684187, 33961781, 35271311]; THRAP3 (BioGRID) [PMID 27684187]; TIPARP (BioGRID) [PMID 35439318]; TKT (BioGRID) [PMID 24981860]; TMOD3 (BioGRID) [PMID 27684187]; TMPRSS2 (BioGRID) [PMID 34709727].
DDX39B interacts with TNIP2 (BioGRID) [PMID 27609421]; TOP1 (BioGRID) [PMID 35271311]; TOP3B (BioGRID) [PMID 34709727]; TP53BP1 (IntAct/BioGRID) [PMID 29656893]; TRA2B (BioGRID) [PMID 27684187, 35831314]; TRIM24 (IntAct/BioGRID) [PMID 24981860]; TRIM25 (BioGRID) [PMID 29117863]; TRIM28 (BioGRID) [PMID 29955894]; TRIM37 (BioGRID) [PMID 33194618]; TRIM67 (BioGRID) [PMID 36215168]; TRIP4 (BioGRID) [PMID 27684187]; TUBA1A (BioGRID) [PMID 32989256]; TUBA4A (BioGRID) [PMID 27684187]; TUBB (BioGRID) [PMID 27684187]; TUBB3 (BioGRID/HPRD) [PMID 16169070]; TUBB4A (IntAct) [PMID 16169070]; TUFM (BioGRID) [PMID 27684187]; TXNL1 (BioGRID) [PMID 22939629]; U2AF2 (BIND/IntAct/BioGRID) [PMID 9242493, 26641092, 32296183, 35831314]; UBE2I (BioGRID) [PMID 32296183]; UBE2M (BioGRID) [PMID 28581483]; UBE3A (BioGRID) [PMID 22939629]; UBL5 (BioGRID) [PMID 35271311]; UBR5 (BioGRID) [PMID 31365120]; UCHL3 (BioGRID) [PMID 30559450].
DDX39B interacts with UPF3B (BioGRID) [PMID 35831314]; UQCRC2 (BioGRID) [PMID 26344197]; VCAM1 (IntAct/BioGRID) [PMID 19738201, 22623428]; VIRMA (BioGRID) [PMID 35271311]; VPS33B (BioGRID) [PMID 22939629]; WDR1 (BioGRID) [PMID 35973989]; WDR5 (BioGRID) [PMID 33022573]; WDR74 (BioGRID) [PMID 22939629]; WTAP (BioGRID) [PMID 27684187, 35271311]; WWOX (BioGRID) [PMID 24550385]; XRCC5 (BioGRID) [PMID 35973989]; XRCC6 (BioGRID) [PMID 30585729]; YAP1 (BioGRID) [PMID 27684187]; YTHDC1 (BioGRID) [PMID 35271311]; YWHAG (IntAct/BioGRID/HPRD) [PMID 15324660]; ZBTB2 (BioGRID) [PMID 33301849]; ZC3H11A (BioGRID) [PMID 32989256, 33961781, 35271311, 35831314]; ZC3H14 (BioGRID) [PMID 33961781, 35271311]; ZDHHC5 (IntAct) [PMID 31402609]; ZFC3H1 (BioGRID) [PMID 35271311]; ZHX1 (BIND/IntAct) [PMID 14667819]; ZNF185 (BioGRID) [PMID 35973989]; ZRANB1 (BioGRID) [PMID 35944360].
DDX39B is in a complex with ACIN1 (CORUM) [PMID 12226669]; ALYREF (IntAct/CORUM) [PMID 1473001, 12226669, 14681455, 15998806, 33191911]; AQR (CORUM) [PMID 12226669]; BCAS2 (CORUM) [PMID 12226669]; BUD13 (CORUM) [PMID 12226669]; BUD31 (CORUM) [PMID 12226669]; CACTIN (CORUM) [PMID 12226669]; CD2BP2 (CORUM) [PMID 12226669]; CDC40 (CORUM) [PMID 12226669]; CDC5L (CORUM) [PMID 12226669]; CDK12 (CORUM) [PMID 12226669]; CFAP20 (CORUM) [PMID 12226669]; CHTOP (IntAct) [PMID 14681455, 33191911]; CIRBP (CORUM) [PMID 12226669]; CPSF6 (CORUM) [PMID 12226669]; CRNKL1 (CORUM) [PMID 12226669]; CTNNBL1 (CORUM) [PMID 12226669]; CWC15 (CORUM) [PMID 12226669]; CWC22 (CORUM) [PMID 12226669]; DDX17 (CORUM) [PMID 12226669]; DDX23 (CORUM) [PMID 12226669]; DDX3X (CORUM) [PMID 12226669]; DDX41 (CORUM) [PMID 12226669]; DDX46 (CORUM) [PMID 12226669]; DDX5 (CORUM) [PMID 12226669].
DDX39B is in a complex with DHX15 (CORUM) [PMID 12226669]; DHX16 (CORUM) [PMID 12226669]; DHX38 (CORUM) [PMID 12226669]; DHX8 (CORUM) [PMID 12226669]; DHX9 (CORUM) [PMID 12226669]; DNAJC8 (CORUM) [PMID 12226669]; EFTUD2 (CORUM) [PMID 12226669]; EIF4A3 (CORUM) [PMID 1473001, 12226669]; ERH (IntAct) [PMID 14681455, 33191911]; ESS2 (CORUM) [PMID 12226669]; FYTTD1 (IntAct) [PMID 14681455, 33191911]; HTATSF1 (CORUM) [PMID 12226669]; IGF2BP3 (CORUM) [PMID 12226669]; IK (CORUM) [PMID 12226669]; ISY1 (CORUM) [PMID 12226669]; LSM2 (CORUM) [PMID 12226669]; LSM3 (CORUM) [PMID 12226669]; LSM4 (CORUM) [PMID 12226669]; LSM6 (CORUM) [PMID 12226669]; LSM7 (CORUM) [PMID 12226669]; LUC7L3 (CORUM) [PMID 12226669]; LUZP4 (IntAct) [PMID 14681455, 33191911]; MAGOH (CORUM) [PMID 1473001, 12226669]; MFAP1 (CORUM) [PMID 12226669]; MOV10 (CORUM) [PMID 12226669].
DDX39B is in a complex with MTREX (CORUM) [PMID 12226669]; NCBP1 (CORUM) [PMID 12226669]; NCBP2 (CORUM) [PMID 12226669]; NCBP3 (IntAct) [PMID 14681455, 33191911]; NUDT21 (CORUM) [PMID 12226669]; PABPC1 (CORUM) [PMID 12226669]; PAXBP1 (CORUM) [PMID 12226669]; PLRG1 (CORUM) [PMID 12226669]; POLDIP3 (IntAct) [PMID 14681455, 33191911]; PPIE (CORUM) [PMID 12226669]; PPIH (CORUM) [PMID 12226669]; PPIL1 (CORUM) [PMID 12226669]; PPIL2 (CORUM) [PMID 12226669]; PPIL3 (CORUM) [PMID 12226669]; PPM1G (CORUM) [PMID 12226669]; PPWD1 (CORUM) [PMID 12226669]; PRP4K (CORUM) [PMID 12226669]; PRPF18 (CORUM) [PMID 12226669]; PRPF19 (CORUM) [PMID 12226669]; PRPF3 (CORUM) [PMID 12226669]; PRPF31 (CORUM) [PMID 12226669]; PRPF4 (CORUM) [PMID 12226669]; PRPF40A (CORUM) [PMID 12226669]; PRPF6 (CORUM) [PMID 12226669]; PRPF8 (CORUM) [PMID 12226669].
DDX39B is in a complex with PUF60 (CORUM) [PMID 12226669]; RBM15 (CORUM) [PMID 12226669]; RBM17 (CORUM) [PMID 12226669]; RBM22 (CORUM) [PMID 12226669]; RBM25 (CORUM) [PMID 12226669]; RBM39 (CORUM) [PMID 12226669]; RBM8A (CORUM) [PMID 1473001, 12226669]; RNPS1 (CORUM) [PMID 1473001, 12226669]; SARNP (IntAct) [PMID 14681455, 33191911]; SART1 (CORUM) [PMID 12226669]; SF1 (CORUM) [PMID 12226669]; SF3A1 (CORUM) [PMID 12226669]; SF3A2 (CORUM) [PMID 12226669]; SF3A3 (CORUM) [PMID 12226669]; SF3B1 (CORUM) [PMID 12226669]; SF3B2 (CORUM) [PMID 12226669]; SF3B3 (CORUM) [PMID 12226669]; SF3B4 (CORUM) [PMID 12226669]; SF3B6 (CORUM) [PMID 12226669]; SLU7 (CORUM) [PMID 12226669]; SMNDC1 (CORUM) [PMID 12226669]; SMU1 (CORUM) [PMID 12226669]; SNRNP200 (CORUM) [PMID 12226669]; SNRNP27 (CORUM) [PMID 12226669]; SNRNP40 (CORUM) [PMID 12226669].
DDX39B is in a complex with SNRNP70 (CORUM) [PMID 12226669]; SNRPA (CORUM) [PMID 12226669]; SNRPA1 (CORUM) [PMID 12226669]; SNRPB (CORUM) [PMID 12226669]; SNRPB2 (CORUM) [PMID 12226669]; SNRPC (CORUM) [PMID 12226669]; SNRPD1 (CORUM) [PMID 12226669]; SNRPD2 (CORUM) [PMID 12226669]; SNRPD3 (CORUM) [PMID 12226669]; SNRPE (CORUM) [PMID 12226669]; SNRPF (CORUM) [PMID 12226669]; SNRPG (CORUM) [PMID 12226669]; SNU13 (CORUM) [PMID 12226669]; SNW1 (CORUM) [PMID 12226669]; SPEN (CORUM) [PMID 12226669]; SRRM1 (CORUM) [PMID 1473001, 12226669]; SRRM2 (CORUM) [PMID 12226669]; SRRT (CORUM) [PMID 12226669]; SRSF1 (CORUM) [PMID 12226669]; SRSF11 (CORUM) [PMID 12226669]; SRSF2 (CORUM) [PMID 12226669]; SRSF3 (CORUM) [PMID 12226669]; SRSF4 (CORUM) [PMID 12226669]; SRSF5 (CORUM) [PMID 12226669]; SRSF6 (CORUM) [PMID 12226669].
DDX39B is in a complex with SRSF7 (CORUM) [PMID 12226669]; SRSF9 (CORUM) [PMID 12226669]; SYF2 (CORUM) [PMID 12226669]; TCERG1 (CORUM) [PMID 12226669]; TFIP11 (CORUM) [PMID 12226669]; THOC1 (IntAct/CORUM) [PMID 12226669, 14681455, 15998806, 33191911]; THOC2 (IntAct/CORUM) [PMID 12226669, 14681455, 15998806, 33191911]; THOC3 (IntAct/CORUM) [PMID 12226669, 14681455, 15998806, 33191911]; THOC5 (IntAct/CORUM) [PMID 12226669, 14681455, 15998806, 33191911]; THOC6 (IntAct/CORUM) [PMID 12226669, 14681455, 15998806, 33191911]; THOC7 (IntAct/CORUM) [PMID 12226669, 14681455, 15998806, 33191911]; TRA2B (CORUM) [PMID 12226669]; TRIR (CORUM) [PMID 12226669]; TXNL4A (CORUM) [PMID 12226669]; U2AF1 (CORUM) [PMID 12226669]; U2AF2 (CORUM) [PMID 12226669]; U2SURP (CORUM) [PMID 12226669]; UPF3B (CORUM) [PMID 1473001]; USP39 (CORUM) [PMID 12226669]; VIRMA (CORUM) [PMID 12226669]; WBP11 (CORUM) [PMID 12226669]; WTAP (CORUM) [PMID 12226669]; XAB2 (CORUM) [PMID 12226669]; ZC3H11A (IntAct) [PMID 14681455, 33191911]; ZNF207 (CORUM) [PMID 12226669].